peptidyl-threonine phosphorylation
Homo sapiens, Gene Ontology annotations

The phosphorylation of peptidyl-threonine to form peptidyl-O-phospho-L-threonine.

Identifier: GO:0018107
Parent terms: is a protein phosphorylation
Aspect: biological process
Evidence codes: IDA direct assay; IMP mutant phenotype; ISS sequence or structural similarity

Genes annotated directly (18):
- ACVR1B (activin A receptor type 1B): involved in, IDA PMID:18039968
- AKT1 (AKT serine/threonine kinase 1): involved in, IDA (has input UniProtKB:P62909) PMID:20605787
- ATF2 (activating transcription factor 2): involved in, IDA PMID:17267404
- CDK1 (cyclin dependent kinase 1): involved in, IMP PMID:27238018
- CDK10 (cyclin dependent kinase 10): involved in, IDA PMID:27104747
- CDK5R1 (cyclin dependent kinase 5 regulatory subunit 1): involved in, IDA (has input LMTK2) PMID:12832520
- HIPK3 (homeodomain interacting protein kinase 3): involved in, ISS PMID:11034606
- LMTK2 (lemur tail kinase 2): involved in, IDA PMID:16887929
- MAPK8 (mitogen-activated protein kinase 8): involved in, IDA PMID:21095239
- MYLK2 (myosin light chain kinase 2): involved in, IDA PMID:21556048
- NLK (nemo like kinase): involved in, ISS
- PRKCD (protein kinase C delta): involved in, IDA PMID:10770950
- PRKDC (protein kinase, DNA-activated, catalytic subunit): involved in, IDA PMID:32103174
- STK11 (serine/threonine kinase 11): involved in, IDA (has input STRADA) PMID:12805220
- STK33 (serine/threonine kinase 33): involved in, IDA PMID:31537781; IMP PMID:31537781
- STK39 (serine/threonine kinase 39): involved in, IMP PMID:10980603
- TBK1 (TANK binding kinase 1): involved in, IDA PMID:25636800
- TNKS (tankyrase): acts upstream of or within, IDA PMID:17026964
